PMC4125180 F3
Homo sapiens, Enrichr library PFOCR Pathways 2023

Study: PMC4125180
Set type: genes read from a pathway figure of a published paper
Resource: https://pfocr.wikipathways.org/

Genes (9):
- ARG2 (arginase 2)
- CD14 (CD14 molecule)
- FMO1 (flavin containing dimethylaniline monoxygenase 1)
- GEM (GTP binding protein overexpressed in skeletal muscle)
- IGFBP2 (insulin like growth factor binding protein 2)
- MT2A (metallothionein 2A)
- RHOB (ras homolog family member B)
- RYR3 (ryanodine receptor 3)
- TNFRSF12A (TNF receptor superfamily member 12A)
